microRNA set: positive regulation of protein modification process (GO:0031401)
Species: Mus musculus
Database: miEAA, GO Annotations indirect mature

microRNAs (17):
- mmu-miR-129-5p
- mmu-miR-17-5p
- mmu-miR-301b-3p
- mmu-miR-329-3p
- mmu-miR-362-3p
- mmu-miR-466f-3p
- mmu-miR-466i-3p
- mmu-miR-466m-3p
- mmu-miR-466o-3p
- mmu-miR-466q
- mmu-miR-467f
- mmu-miR-669c-3p
- mmu-miR-6951-3p
- mmu-miR-7013-3p
- mmu-miR-7078-3p
- mmu-miR-7116-3p
- mmu-miR-7b-5p
